# Trigeminal neuralgia

Organism: Homo sapiens
Source: Enrichr library Rare Diseases AutoRIF ARCHS4 Predictions
Set type: genes associated with a disease
Resource: https://amp.pharm.mssm.edu/geneshot/

Genes (200):
ITGAX, SLC66A2, GRN, STOM, GNAI2, CYP27A1, C3AR1, NAPA, NADK, ASGR2, CTSS, PLEKHO1, TLR2, CYP4F3, STAB1, ATRN, GRAMD1A, LRP1, SPSB1, LILRB3, A2M, CD163, RAB7B, RALGDS, SOCS3,
TOM1, FNIP2, DRAM1, PLEKHM2, ZNF710, TFE3, MGAT1, RASSF4, PIK3R5, VSIG4, CTSA, IGF2R, RNF19B, BCL6, DHX58, PLAUR, CEBPD, CEBPB, SLCO2B1, GSN, METRNL, ADGRE2, SLC2A6, MRAS, EHD1,
ITM2B, CAMTA2, C1QA, TBC1D2B, SLC43A2, TMBIM1, OSCAR, AGT, UNC93B1, H6PD, IL13RA1, PSAP, CCR1, ARHGAP31, IRAK2, GAS7, SBNO2, SQOR, NUCB1, SLC15A3, TNFAIP2, APOE, CXCL3, TICAM1, IFI30,
ASAH1, ADORA2A, LILRB4, MMP19, STX11, CTSB, SPI1, MGLL, TMEM127, ITGAM, MMP9, ARAP1, TMT1A, TPCN1, CHST15, TCIRG1, USF2, FCGRT, SRC, TOLLIP, C5AR1, NCF2, CD14, TNS3, ACSL1,
GNS, DNAJB2, TPP1, GLUD1, FOSL2, C4A, ALDH2, CCR5, SPHK1, OGFRL1, C1QC, TP53INP2, RGL1, AP5B1, CSF1R, CD68, MOB3C, CLEC4E, STK40, MAN2B1, CCRL2, BCL3, CTSZ, GRINA, PPP6R2,
TGOLN2, PPARD, PDE4DIP, GPR84, PLD3, HCK, OGFR, APOBR, NACC2, EPB41L3, LILRB5, SERPINA1, AMPD3, OPTN, MAOB, RXRA, TNFRSF1B, SIGLEC9, TLR8, ARHGEF2, ACP2, EHBP1L1, EMILIN2, CTSD, TLN1,
LAMP1, MAPKAPK2, IFNGR2, AQP9, CREG1, ATP6V1B2, CXCL16, SOD2, ADA2, LILRB2, TNIP1, PFKFB3, ARHGEF11, CHMP4B, HK3, CYBB, CD302, NINJ1, LACTB, ARHGEF10L, PKD2L1, PPP1R9B, PRKCD, LILRA6, CLIP2,
IL1RN, ICAM1, IL17RA, IQSEC1, SIGLEC1, FTL, TECPR2, TYMP, PLEKHO2, SIRPA, ARL8A, ALDH4A1, HNMT, SNN, WDTC1, PILRA, NPL, ABR, MYO9B, GAA, PXDC1, WBP2, DENND5A, ZC3H12A, VASP
